Gene set: Abnormal Cell Migration MP:0003091
Species: Mus musculus
Database: Enrichr library MGI Mammalian Phenotype Level 4 2024
Set type: genes associated with a phenotype
Resource: http://www.informatics.jax.org/

Genes (39):
- Abhd2 (abhydrolase domain containing 2)
- Ajuba (ajuba LIM protein)
- Arid5b (AT-rich interaction domain 5B)
- Brca1 (breast cancer 1, early onset)
- Calr (calreticulin)
- Clasp2 (CLIP associating protein 2)
- Cspg4 (chondroitin sulfate proteoglycan 4)
- Dock2 (dedicator of cyto-kinesis 2)
- Ednrb (endothelin receptor type B)
- Ehd1 (EH-domain containing 1)
- En1 (engrailed 1)
- Esr1 (estrogen receptor 1 (alpha))
- Fgf6 (fibroblast growth factor 6)
- Gab1 (growth factor receptor bound protein 2-associated protein 1)
- Glrx (glutaredoxin)
- Hdac6 (histone deacetylase 6)
- Icam1 (intercellular adhesion molecule 1)
- Itga8 (integrin alpha 8)
- Itgb3 (integrin beta 3)
- Kcnj6 (potassium inwardly-rectifying channel, subfamily J, member 6)
- Map2k1 (mitogen-activated protein kinase kinase 1)
- Muc2 (mucin 2)
- Myh9 (myosin, heavy polypeptide 9, non-muscle)
- Nckap1 (NCK-associated protein 1)
- Nckipsd (NCK interacting protein with SH3 domain)
- Pitx2 (paired-like homeodomain transcription factor 2)
- Ptk2 (PTK2 protein tyrosine kinase 2)
- Rapgef2 (Rap guanine nucleotide exchange factor (GEF) 2)
- Sgpl1 (sphingosine phosphate lyase 1)
- Sorbs3 (sorbin and SH3 domain containing 3)
- Spart (spartin)
- Tns3 (tensin 3)
- Tpbg (trophoblast glycoprotein)
- Traf4 (TNF receptor associated factor 4)
- Ube2o (ubiquitin-conjugating enzyme E2O)
- Uhmk1 (U2AF homology motif (UHM) kinase 1)
- Vim (vimentin)
- Was (Wiskott-Aldrich syndrome)
- ZNF234
